# gga-miR-363-5p

Organism: Gallus gallus
Source: miRDB v6.0
Method: targets predicted by MirTarget, scored from 50 to 100; a score above 80 is most likely real

Predicted targets, score 80 to 90 (24):
BEND6, CDH2, CHD1L, DDB1, EPS8, H3-3B, KLHL14, LIG4, LONP1, MARCHF1, MTCH1, MYPN, NOL4, NXT2, PAICS, PFKFB4, PLEKHA1, POLR1B, PPP2R3B, RIMS1, SEPTIN8, USP3, WBP1L, ZNRF2

Predicted targets, score 90 to 100 (6):
ANO1, AMPH, PREP, ZRSR2, LOC101752135, STOM

Transcript models since retired from RefSeq, score 80 or more (42):
XM_421732, XM_004944391, XM_004941529, XM_015292803, XM_015286869, XM_015286871, XM_015285297, XM_015288740, XM_015292804, XM_004934707, XM_015285293, XM_015284892, XM_015284776, XM_015285295, XM_004940439, XM_015284780, XM_015284779, XM_015284770, XM_015284768, XM_015286180, XM_015284777, XM_004938452, XM_015286870, XM_015284524, XM_015284773,
XM_015282619, XM_015284774, XM_015277741, XM_015284784, XM_015284787, XM_015284769, XM_004942018, XM_015285296, XM_015284767, XM_015278953, XM_015284766, XM_015284782, XM_004940442, XM_015284781, XM_015284771, XM_015284891, XM_015284765
